Organism: Homo sapiens
Source: miEAA, NPInter mature

microRNAs (69):
hsa-miR-548w hsa-miR-34a-3p hsa-miR-221-3p hsa-miR-3163 hsa-miR-548f-3p hsa-miR-374b-3p hsa-miR-548p hsa-miR-6504-3p hsa-miR-744-3p hsa-miR-587 hsa-miR-548h-5p hsa-miR-548a-3p hsa-miR-3121-3p hsa-miR-376b-3p hsa-miR-7-1-3p hsa-miR-1184 hsa-miR-369-3p hsa-miR-181a-3p hsa-miR-4330 hsa-miR-3187-3p hsa-miR-186-3p hsa-miR-579-3p hsa-miR-106b-3p hsa-miR-330-3p hsa-miR-376c-3p
hsa-miR-324-3p hsa-miR-1301-3p hsa-miR-559 hsa-miR-633 hsa-miR-1263 hsa-miR-548d-3p hsa-miR-335-3p hsa-miR-296-3p hsa-miR-140-3p hsa-miR-551b-3p hsa-miR-668-3p hsa-miR-1290 hsa-miR-497-3p hsa-miR-548j-5p hsa-miR-495-3p hsa-miR-532-3p hsa-miR-1252-5p hsa-miR-4282 hsa-miR-548a-5p hsa-miR-548o-3p hsa-miR-374a-3p hsa-miR-548i hsa-miR-577 hsa-miR-22-3p hsa-miR-499a-3p
hsa-miR-331-3p hsa-miR-93-3p hsa-miR-2054 hsa-miR-224-3p hsa-miR-548n hsa-miR-27b-3p hsa-miR-1226-3p hsa-miR-3065-3p hsa-miR-548e-3p hsa-miR-7-2-3p hsa-miR-153-3p hsa-miR-1323 hsa-miR-548c-3p hsa-miR-615-3p hsa-miR-548x-3p hsa-miR-376a-3p hsa-miR-548b-3p hsa-miR-10b-3p hsa-miR-149-3p

microRNA set: ACIN1
